Organism: Homo sapiens
Source: Gene Ontology annotations
Aspect: molecular function
Evidence codes: EXP inferred from experiment; IBA biological aspect of ancestor; IDA direct assay; IEA electronic annotation; IMP mutant phenotype; TAS traceable author statement

Genes annotated directly (1):
- HLCS (holocarboxylase synthetase): enables, IDA PMID:14613969; IMP PMID:18429047; EXP PMID:7753853; IDA PMID:7842009; 4 more

GO term: biotin--[biotin carboxyl-carrier protein] ligase activity
Catalysis of the reaction: ATP + biotin + L-lysyl-[protein] = AMP + diphosphate + H+ + N(6)-biotinyl-L-lysyl-[protein].
Identifier: GO:0004077
Synonyms: biotin-protein ligase activity
Parent terms: is a ligase activity, forming carbon-nitrogen bonds; is a catalytic activity, acting on a protein
